PMC8292420-41598 2021 94064 MOESM5 ESM.xlsx-Sheet1-Supplementary Table S4 AA ESCC SNVs And Short InDels That Were Previously Identified And Listed In COSMIC Database TEAD1
Homo sapiens, Enrichr library Rummagene transcription factors

Study: PMC8292420
Set type: gene sets mined from supplementary tables of open-access papers
Resource: https://rummagene.com/

Genes (73):
- PSG4 (pregnancy specific beta-1-glycoprotein 4)
- GH1 (growth hormone 1)
- SLFN11 (schlafen family member 11)
- OR52D1 (olfactory receptor family 52 subfamily D member 1)
- UGT2B10 (UDP glucuronosyltransferase family 2 member B10)
- AHNAK (AHNAK nucleoprotein)
- MUC21 (mucin 21, cell surface associated)
- UGT2B4 (UDP glucuronosyltransferase family 2 member B4)
- CYTL1 (cytokine like 1)
- ZNF780A (zinc finger protein 780A)
- CEACAM1 (CEA cell adhesion molecule 1)
- ADAMTS12 (ADAM metallopeptidase with thrombospondin type 1 motif 12)
- COL14A1 (collagen type XIV alpha 1 chain)
- ZNF729 (zinc finger protein 729)
- CGN (cingulin)
- CASP1 (caspase 1)
- ZNF107 (zinc finger protein 107)
- CEACAM7 (CEA cell adhesion molecule 7)
- SLITRK3 (SLIT and NTRK like family member 3)
- UGT2B28 (UDP glucuronosyltransferase family 2 member B28)
- LY9 (lymphocyte antigen 9)
- ZNF208 (zinc finger protein 208)
- ADAM19 (ADAM metallopeptidase domain 19)
- OBSCN (obscurin, cytoskeletal calmodulin and titin-interacting RhoGEF)
- IQCJ-SCHIP1 (IQCJ-SCHIP1 readthrough)
- PSG7 (pregnancy specific beta-1-glycoprotein 7)
- UGT2B17 (UDP glucuronosyltransferase family 2 member B17)
- FABP4 (fatty acid binding protein 4)
- ADAR (adenosine deaminase RNA specific)
- ZNF99 (zinc finger protein 99)
- CYP2A6 (cytochrome P450 family 2 subfamily A member 6)
- TEKT3 (tektin 3)
- CSH1 (chorionic somatomammotropin hormone 1)
- CSHL1 (chorionic somatomammotropin hormone like 1)
- ARHGAP5 (Rho GTPase activating protein 5)
- SLFN13 (schlafen family member 13)
- OR4C5 (olfactory receptor family 4 subfamily C member 5)
- PSG3 (pregnancy specific beta-1-glycoprotein 3)
- ZNF91 (zinc finger protein 91)
- PCDHB9 (protocadherin beta 9)
- ITIH5 (inter-alpha-trypsin inhibitor heavy chain 5)
- FBXO10 (F-box protein 10)
- TPD52 (tumor protein D52)
- PIGT (phosphatidylinositol glycan anchor biosynthesis class T)
- UGT2B7 (UDP glucuronosyltransferase family 2 member B7)
- PTAFR (platelet activating factor receptor)
- PCDHB10 (protocadherin beta 10)
- ZFP36L2 (ZFP36 like 2 zinc finger CCCH-type)
- UGT2B15 (UDP glucuronosyltransferase family 2 member B15)
- PRDM9 (PR/SET domain 9)
- GH2 (growth hormone 2)
- PPHLN1 (periphilin 1)
- CEACAM6 (CEA cell adhesion molecule 6)
- ZNF780B (zinc finger protein 780B)
- CEACAM5 (CEA cell adhesion molecule 5)
- UGT2B11 (UDP glucuronosyltransferase family 2 member B11)
- CLCN1 (chloride voltage-gated channel 1)
- ZFHX4 (zinc finger homeobox 4)
- PSG8 (pregnancy specific beta-1-glycoprotein 8)
- HSPA1B (heat shock protein family A (Hsp70) member 1B)
- PRDM7 (PR/SET domain 7)
- CSH2 (chorionic somatomammotropin hormone 2)
- CYP2A13 (cytochrome P450 family 2 subfamily A member 13)
- CYP2A7 (cytochrome P450 family 2 subfamily A member 7)
- PSG6 (pregnancy specific beta-1-glycoprotein 6)
- PSG9 (pregnancy specific beta-1-glycoprotein 9)
- CLGN (calmegin)
- GIMAP1 (GTPase, IMAP family member 1)
- PSG1 (pregnancy specific beta-1-glycoprotein 1)
- MOV10L1 (Mov10 like RNA helicase 1)
- TP53 (tumor protein p53)
- MTHFR (methylenetetrahydrofolate reductase)
- METTL22 (methyltransferase 22, Kin17 lysine)
